Gene set: PMC2517789__F1
Species: Homo sapiens
Database: Harmonizome dataset PFOCR Pathway Figure Associations 2023
Description: Cytokines and their receptors in cardiovascular diseases (Pathway Figure Optical Character Recognition, )
Study: PMC2517789
Link: https://pfocr.wikipathways.org/figures/PMC2517789__F1.html
Set type: pathway

Genes (7):
CNTF, CNTFR, IL6R, LIF, LIFR, OSM, OSMR
